Gene list: moderated
Species: Homo sapiens
Database: Harmonizome dataset GeneRIF Biological Term Annotations
Set type: biological term
Association: gene-biological term associations from literature-supported statements describing functions of genes
Measurement: association by literature curation

Genes (26):
APOE, BDNF, CHRNA5, CNR1, COMT, CRH, CRHR1, CYP2A6, DRD2, DRD4, FADS2, FTO, HTR1A, HTR2A, IDO1, IL6, MAOA, MAPT, NRG1, OPRM1, OXTR, PDIA2, SLC6A3, SLC6A4, SOCS1,
SOCS3
